# IRAK2 Mediated Activation Of TAK1 Complex Upon TLR7/8 Or 9 Stimulation R-HSA-975163

Organism: Homo sapiens
Source: Enrichr library Reactome 2022
Set type: genes taking part in a curated pathway
Resource: https://reactome.org/download-data

Genes (15):
- IRAK2 (interleukin 1 receptor associated kinase 2)
- LY96 (lymphocyte antigen 96)
- MAP3K7 (mitogen-activated protein kinase kinase kinase 7)
- NDUFA2 (NADH:ubiquinone oxidoreductase subunit A2)
- RPS27A (ribosomal protein S27a)
- TAB1 (TGF-beta activated kinase 1 (MAP3K7) binding protein 1)
- TAB2 (TGF-beta activated kinase 1 (MAP3K7) binding protein 2)
- TAB3 (TGF-beta activated kinase 1 (MAP3K7) binding protein 3)
- TICAM1 (TIR domain containing adaptor molecule 1)
- TLR4 (toll like receptor 4)
- TMED7-TICAM2 (TMED7-TICAM2 readthrough)
- TRAF6 (TNF receptor associated factor 6)
- UBA52 (ubiquitin A-52 residue ribosomal protein fusion product 1)
- UBB (ubiquitin B)
- UBC (ubiquitin C)
